Organism: Mus musculus
Source: Rat Genome Database disease ontology annotations
Evidence codes: IAGP association of genotype and phenotype; ISO sequence orthology

Genes annotated directly (4):
- Abcc9 (ATP-binding cassette, sub-family C member 9): ISO from ClinVar PMID:21344641
- Lcn11 (lipocalin 11): ISO from ClinVar PMID:25741868
- Zmym2 (zinc finger, MYM-type 2): ISO from ClinVar PMID:25741868
- Ehmt1 (euchromatic histone methyltransferase 1): IAGP from MouseDO; ISO from CTD; ISO from OMIM; 1 more

Genes annotated directly: ISO from ClinVar (9):
Dsp, Hadhb, Kif16b, Lama5, Myof, Nrdc, Sftpa1, Tasp1, Tbc1d4

Disease: Kleefstra syndrome 1
A Kleefstra syndrome that is characterized by severe mental retardation, hypotonia, microcephaly, epileptic seizures, flat face with hypertelorism, synophrys, anteverted nares, everted lower lip, carp mouth with macroglossia, and heart defects and that has material basis in a microdeletion in the chromosome region 9q34.3 or by a point mutation in the EHMT1 gene located in that region.
Identifier: DOID:0060352
Synonyms: 9q34.3 deletion syndrome; 9q34.3 microdeletion syndrome; 9q34 deletion syndrome; 9q subtelomeric deletion syndrome; 9q- syndrome; chromosome 9q34.3 deletion syndrome
Parent terms: is a autosomal dominant disease; is a chromosomal deletion syndrome; is a Kleefstra syndrome
